ocular tuberculosis
Homo sapiens, Rat Genome Database disease ontology annotations

A tuberculosis that is located in some eye, has material basis in Mycobacterium tuberculosis, and has symptom inflamed eyes.

Identifier: DOID:0070344
Synonyms: ocular tuberculoses
Parent terms: is a tuberculosis; is a Bacterial Eye Infections
Evidence codes: IEP expression pattern

Genes annotated directly (1):
- IL10 (interleukin 10): IEP PMID:22583692
